Organism: Homo sapiens
Source: miEAA, miRWalk GO mature

microRNAs (22):
- hsa-let-7a-5p
- hsa-miR-1-3p
- hsa-miR-140-5p
- hsa-miR-145-5p
- hsa-miR-149-5p
- hsa-miR-17-5p
- hsa-miR-181a-5p
- hsa-miR-22-3p
- hsa-miR-24-3p
- hsa-miR-26b-5p
- hsa-miR-29b-3p
- hsa-miR-30a-5p
- hsa-miR-30c-5p
- hsa-miR-335-5p
- hsa-miR-34a-5p
- hsa-miR-365a-3p
- hsa-miR-433-3p
- hsa-miR-449a
- hsa-miR-449b-5p
- hsa-miR-615-3p
- hsa-miR-671-5p
- hsa-miR-92a-3p

microRNA set: GO0032041 nad dependent histone deacetylase activity h3 k14 specific
